# ATF4 (activating transcription factor 4)

Organism: Homo sapiens
Source: ChEA3 tissue library, ovary
Content: genes co-expressed with the factor in samples of this tissue

Co-expressed genes (300):
HNRNPA1P16, EIF2S2, GUCA1B, AC004967.7, RP11-278C7.1, RP11-530A18.1, GARS1, MAIP1, YARS1, SHMT2, RP13-685P2.7, SMURF2P1, KMT5A, MYL12BP1, PFDN6, SRP68, NPM1, RP11-408P14.1, STRAP, SMARCD1, RP11-154P18.2, CSTF3, BTF3, RP11-114F3.5, TERF2IP,
TARS1, FXR2, HSPA9, PPP2CA, SRSF9, NAP1L1, HNRNPA1, PTGES3P4, MRPL37, GRPEL2, PFN1, MAP1LC3B, RP11-445P17.5, EIF3J, BOD1, EIF4EBP1, SSRP1, HNRNPAB, TPT1P13, DCUN1D5, VN1R108P, HNRNPDL, SLC7A1, TAF9, XPOT,
RPL31P12, YBX1, RAN, MRFAP1, RP11-411B10.8, EIF5A, XRCC6, MAGOH2P, SLC25A3, PALM2AKAP2, CS, PA2G4, POLDIP2, EIF3L, IMMT, TMEM69, TRAPPC1, ME1, SF3B4, METAP2, BANF1, EIF5AP2, RPL11, C8orf48, FUBP3,
PCBP1, MLF2, MT-CO1, PSMB7, RP11-382N13.3, KHDRBS1, TSR1, RP4-800M22.1, AC009120.3, SNRPA, ZNF695, AC092155.1, RP11-643G16.4, HDGF, C8orf58, DENR, CHMP2A, SAE1, ARL2BP, ERH, RPA1, C19orf73, RPS24P6, SNRPF, PLD6,
NT5CP1, RPL36A, RP3-341D10.1, INTS14, C1QBP, RPL6, EEF1A1, RPS3AP24, SLC35B2, RPL26, NAP1L4, RP11-529F4.1, PPIA, PSME3IP1, COX5BP6, TEX261, PELP1, AC010468.1, PRPS1, ASS1P12, GSPT1, RPL27, EIF3D, RP11-165H4.2, ASNS,
GAPDHP14, SNRPB, NUDT5, TXNRD1, RPL19, EEF1G, DPM1, PIMREG, ADM5, RPSA2, FEN1, MAT2A, TKT, MOCS2, IPO7, RPS23, SRP68P2, MKRN2, MRTO4, RPL4, AARS1, TCEA1, HNRNPC, BRF2, VCX3B,
MRPL16, SLC25A43, USP10, CAPZB, STX2, UBE2Z, RP11-168A11.4, METAP1D, DNAJC8, PRMT5, RP11-84O12.2, RP11-146N23.1, TMEM70, TBCE, HPRT1, CCT7, NT5C, MRPS9, ATP1B3, POLRMTP1, MAGOH, SMIM45, KARS1, KIF2C, RP11-521C10.1,
RPS17, SPATA24, AC108463.2, SENP3, ZWINT, FCF1P2, RP11-552O4.2, MCTS2, RRP36, UCMA, TPD52L2, MANBAL, RPS4XP10, PRR14, PSAT1, RP11-673E1.3, CTSL3P, ZBTB2, RP11-478L17.1, RAD17P1, ARL8B, ARPC3, PTGES3, DPH5, CCT5,
RABEP1, PNP, ATP6V1E1, RP11-325M4.2, DCTD, AC027612.1, MSH5-SAPCD1, SNRPC, RANP7, RNF167, OR5J1P, UBE2A, SLX9P1, AC115115.4, CTD-2014N11.1, MRPS27, GTF2IP23, RP11-1360M22.10, MRPL9, VDAC2, ORMDL1, TOR1B, FMN2, RPL5P34, RPL24P8,
OVCA2, RP11-90H3.2, DAP3, CTA-440B3.1, SRSF1, FH, AP000721.4, CCT4, TRIR, RP11-14J7.7, KRT16P4, MPDU1, NME1, RP1-281H8.3, RAP1AP, ANXA2P1, RP11-363H12.1, SGTB, RPL21P43, PDCD2, COPS3, AP000925.2, CTCF, RPL23AP21, PSAT1P1,
CCT2, PCBP2, WDR5, CHAMP1, PPM1G, PSMA1, RP11-673C5.1, AC092646.2, HNRNPL, ARSFP1, PPP6C, RAB5IF, UTP4, GMNN, RP11-562I5.2, BCCIP, EIF1, CFAP53, DDX21, MTFR1, CTD-2010I16.1, DDX1, RP11-297L17.6, PDSS1, NFKBIL1,
TSNAXIP1, AP003419.11, PPIH, MYMK, PEX12, AC006449.1, AC006449.2, CHTF8, PSME3, LYPD8, NUDC, ARL2-SNX15, OR7E105P, UBE2F, PATL1, RP11-334A14.2, CDCA5, ENTR1, CERS2, RP11-573D15.1, JAGN1, IGLV5-52, RP11-262D11.2, RPL5, UBE2NP1
